Organism: Homo sapiens
Source: Orphanet rare diseases and associated genes

Associated genes (1):
- HAVCR2 (hepatitis A virus cellular receptor 2): disease-causing germline mutation(s), PMID:30374066

Disease: Subcutaneous panniculitis-like T-cell lymphoma
A rare cytotoxic cutaneous alpha-beta T-cell lymphoma characterized by solitary or multiple erythematous subcutaneous nodules and plaques that can be localized to the lower extremities or generalized. It has been recognized as a distinct subset of peripheral T-cell lymphomas originating and presenting primarily in the subcutaneous fat tissue and often associated with hemophagocytic lymphohistiocytosis.
Identifier: ORPHA:86884
Parent terms: is a Indolent primary cutaneous T-cell lymphoma; is a Pediatric T-cell non-Hodgkin lymphoma
